Capppa
Caenorhabditis elegans, Alliance of Genome Resources curated wild-type expression

embryonic cell

Identifier: WBbt:0006043
Parent terms: is a embryonic cell

Genes expressed here (1):
- pal-1 (Homeobox protein pal-1): (Nematoda Life Stage, immunohistochemistry) PMID:11133155
